# STRUCTURAL BRAIN ANOMALIES WITH IMPAIRED INTELLECTUAL DEVELOPMENT AND CRANIOSYNOSTOSIS

Organism: Rattus norvegicus
Source: Rat Genome Database disease ontology annotations
Evidence codes: ISO sequence orthology

A disease characterized by small head circumference with abnormalities in brain anatomy including variable deficiency of the corpus callosum (including agenesis), abnormal conformation of the ventricles and posterior fossa, hypoplasia of both cerebellar hemispheres, colpocephaly, and partial rhombencephalosynapsis (absence of the cerebellar vermis with fusion of the cerebellar hemispheres). Intellectual development is moderately to severely impaired.

Genes annotated directly (1):
- Zic1 (Zic family zinc finger 1): ISO from OMIM; ISO from ClinVar PMID:25741868

Identifier: DOID:9002109
Synonyms: BAIDCS
Parent terms: is a intellectual disability; is a craniosynostosis
